phenylpyruvate tautomerase activity
Xenopus laevis, Gene Ontology annotations

Catalysis of the reaction: keto-phenylpyruvate = enol-phenylpyruvate.

Identifier: GO:0050178
Synonyms: phenylpyruvate keto--enol tautomerase activity; phenylpyruvate keto-enol-isomerase activity; phenylpyruvic keto--enol isomerase activity
Parent terms: is a intramolecular oxidoreductase activity, interconverting keto- and enol-groups
Aspect: molecular function
Evidence codes: IEA electronic annotation

Genes annotated directly (1):
- mif.L (macrophage migration inhibitory factor L homeolog): enables, IEA
